ELP3 (Homo sapiens): relations recorded in curated interaction databases

ELP3 interacts with ACACB (BioGRID) [PMID 33961781]; ADIPOQ (BIND) [PMID 15616580]; ANLN (IntAct/BioGRID) [PMID 26496610]; ARIH1 (BioGRID) [PMID 27565346]; ARPC4 (BIND) [PMID 15616580]; ATXN7L1 (IntAct/BioGRID) [PMID 24981860]; BPIFB4 (BIND) [PMID 15616580]; C20orf141 (BIND) [PMID 15616580]; C9orf78 (BioGRID) [PMID 35241646]; CACNB3 (BIND) [PMID 15616580]; CAMK2A (BioGRID) [PMID 33961781]; CAMK2B (BioGRID) [PMID 33961781]; CAMK2D (IntAct/BioGRID) [PMID 28514442, 33961781]; CCDC14 (BIND) [PMID 15616580]; CCND2 (BIND) [PMID 15616580]; CCNF (BioGRID) [PMID 36114006]; CDCA3 (BIND) [PMID 15616580]; CDK4 (BIND) [PMID 15616580]; CDKN1B (BIND) [PMID 15616580]; CEBPB (BIND) [PMID 15616580]; CEP250 (BIND) [PMID 15616580]; CEP43 (IntAct/BioGRID) [PMID 26496610]; CIAO1 (BioGRID) [PMID 23891004, 37689310]; CIAO2B (BioGRID) [PMID 23891004]; CIT (BioGRID) [PMID 31586073].
ELP3 interacts with CLASP2 (BIND) [PMID 15616580]; CPNE1 (BIND) [PMID 15616580]; CSNK1D (IntAct/BioGRID) [PMID 32707033]; CSNK2A1 (BIND) [PMID 15616580]; CTDP1 (BioGRID) [PMID 11818576]; CTDSPL (BIND) [PMID 15616580]; CUL3 (BioGRID) [PMID 35563538]; CYP24A1 (BIND) [PMID 15616580]; DCAF11 (BioGRID) [PMID 37689310]; DCN (BIND) [PMID 15616580]; DCP2 (BioGRID) [PMID 24778252]; DDX11 (BIND) [PMID 15616580]; DNAJA2 (BioGRID) [PMID 33961781]; DNAL4 (BioGRID) [PMID 33961781]; DUSP9 (IntAct/BioGRID) [PMID 27432908, 27880917]; EFTUD2 (BioGRID) [PMID 28515276]; EGLN3 (BioGRID) [PMID 26972000]; EIF6 (BIND) [PMID 15616580]; ELP1 (IntAct/DIP/BioGRID) [PMID 11714725, 11818576, 18303054, 19185337, 19834596, 22854966 and 7 more]; ELP2 (IntAct/DIP/BioGRID) [PMID 11714725, 19834596, 22863883, 22939629, 25960406, 26344197 and 2 more]; ELP4 (IntAct/BioGRID) [PMID 19834596, 22854966, 22939629, 33961781, 35831314]; ELP5 (IntAct/BioGRID) [PMID 22854966, 33961781]; ELP6 (BioGRID) [PMID 33961781, 36617428]; ENO2 (BIND) [PMID 15616580]; EP300 (BioGRID) [PMID 33742100].
ELP3 interacts with EPHA3 (BIND) [PMID 15616580]; ERC1 (BIND) [PMID 15616580]; ERGIC3 (BIND) [PMID 15616580]; ETV3 (BioGRID) [PMID 33961781]; EZR (IntAct/BioGRID) [PMID 29568061]; FAM219B (IntAct/BioGRID) [PMID 26186194, 28514442, 33961781]; FBXW7 (BioGRID) [PMID 33658012]; FHIT (BIND) [PMID 15616580]; FOXP3 (IntAct/BioGRID) [PMID 25609649]; FSCN1 (BioGRID) [PMID 31298480]; FTL (BioGRID) [PMID 33961781]; GAP43 (BIND) [PMID 15616580]; GAPDH (BIND) [PMID 15616580]; GJA1 (IntAct) [PMID 28507509]; GJB1 (BIND) [PMID 15616580]; GSG1 (BIND) [PMID 15616580]; H3C13 (BioGRID) [PMID 11818576]; H3C14 (BioGRID) [PMID 11818576]; H3C15 (BioGRID) [PMID 11818576]; H4C1 (BioGRID) [PMID 11818576]; H4C11 (BioGRID) [PMID 11818576]; H4C12 (BioGRID) [PMID 11818576]; H4C13 (BioGRID) [PMID 11818576]; H4C14 (BioGRID) [PMID 11818576]; H4C15 (BioGRID) [PMID 11818576].
ELP3 interacts with H4C16 (BioGRID) [PMID 11818576]; H4C2 (BioGRID) [PMID 11818576]; H4C3 (BioGRID) [PMID 11818576]; H4C4 (BioGRID) [PMID 11818576]; H4C5 (BioGRID) [PMID 11818576]; H4C6 (BioGRID) [PMID 11818576]; H4C8 (BioGRID) [PMID 11818576]; H4C9 (BioGRID) [PMID 11818576]; HDAC2 (BioGRID) [PMID 30737378]; HDAC7 (BIND) [PMID 15616580]; HESX1 (BIND) [PMID 15616580]; HIF1A (BioGRID) [PMID 27320910]; HNF4A (BIND) [PMID 14988562]; HOXC10 (BIND) [PMID 15616580]; HOXC8 (BIND) [PMID 15616580]; HSPA8 (IntAct/BioGRID) [PMID 29568061]; IDH3B (BIND) [PMID 15616580]; IFI30 (BioGRID) [PMID 26186194, 33961781]; IGFBP6 (BIND) [PMID 15616580]; IP6K3 (IntAct/BioGRID) [PMID 26496610]; IPO8 (BIND) [PMID 15616580]; ISOC2 (IntAct/BioGRID) [PMID 28514442, 33961781]; JPH2 (BIND) [PMID 15616580]; KCNAB1 (BIND) [PMID 15616580]; KPTN (IntAct/BioGRID) [PMID 26186194, 28514442, 33961781].
ELP3 interacts with KRT6B (BIND) [PMID 15616580]; KRT8 (BIND) [PMID 15616580]; KTI12 (BioGRID) [PMID 33417976, 33961781]; LIN28A (IntAct) [PMID 34816099]; LTF (BIND) [PMID 15616580]; LURAP1 (BioGRID) [PMID 33961781]; MAGEA9 (BioGRID) [PMID 33961781]; MAGEA9B (BioGRID) [PMID 33961781]; MANF (BIND) [PMID 15616580]; MAPKAPK3 (BIND) [PMID 15616580]; MARS1 (BIND) [PMID 15616580]; MDM2 (BIND) [PMID 15616580]; METAP2 (BIND) [PMID 15616580]; MKRN2 (BIND) [PMID 15616580]; MLH1 (BIND) [PMID 15616580]; MME (BIND) [PMID 15616580]; MMS19 (BioGRID) [PMID 22678361, 22678362]; MPG (IntAct/BioGRID) [PMID 26186194, 28514442, 33961781]; MRFAP1L1 (BioGRID) [PMID 33961781]; MTMR4 (BioGRID) [PMID 28675297]; MYBL2 (BIND) [PMID 15616580]; MYC (BioGRID) [PMID 29467282]; NAB2 (BIND) [PMID 15616580]; NANOG (BioGRID) [PMID 26687479]; NCOR2 (BIND) [PMID 15616580].
ELP3 interacts with NFKBIA (IntAct) [PMID 14743216]; NFS1 (BIND) [PMID 15616580]; NLN (BioGRID) [PMID 33961781]; NOP56 (BIND) [PMID 15616580]; NTRK1 (BioGRID) [PMID 25921289]; NTS (BIND) [PMID 15616580]; PARD6A (IntAct/BioGRID) [PMID 26496610]; PCGF1 (BioGRID) [PMID 26687479]; PCGF6 (BioGRID) [PMID 26186194]; PCNA (BioGRID) [PMID 19834596]; PFDN5 (BIND) [PMID 15616580]; PGK1 (IntAct/DIP) [PMID 26356530]; PIPSL (BioGRID) [PMID 33961781]; PLCB1 (BIND) [PMID 15616580]; PLEKHA4 (BioGRID) [PMID 31091453]; PLEKHN1 (BioGRID) [PMID 33961781]; POLR2A (BioGRID) [PMID 11714725]; POPDC2 (BIND) [PMID 15616580]; POU5F1 (BioGRID) [PMID 26687479]; PPP5C (IntAct/BioGRID) [PMID 28330616]; PRKN (BioGRID) [PMID 35256949, 35509820]; PRPS1 (IntAct/BioGRID) [PMID 26186194, 28514442, 33961781]; PRPS2 (BioGRID) [PMID 33961781]; PSME1 (BioGRID) [PMID 33961781]; PTGES3 (BioGRID) [PMID 33961781].
ELP3 interacts with PTPN1 (BIND) [PMID 15616580]; PTPRG (BIND) [PMID 15616580]; PXK (BIND) [PMID 15616580]; QPCT (IntAct/BioGRID) [PMID 26186194, 28514442, 33961781]; RARB (BIND) [PMID 15616580]; RASAL1 (BIND) [PMID 15616580]; RBL1 (BIND) [PMID 15616580]; RBM39 (BIND) [PMID 15616580]; RBMS3 (BIND) [PMID 15616580]; RBSN (BIND) [PMID 15616580]; RECQL4 (BioGRID) [PMID 29229926]; RIGI (BioGRID) [PMID 32513696]; RPL23A (BIND) [PMID 15616580]; SCHIP1 (BIND) [PMID 15616580]; SHQ1 (BIND) [PMID 15616580]; SIRT3 (BioGRID) [PMID 33961781]; SKAP1 (BioGRID) [PMID 26186194]; SLC31A1 (BioGRID) [PMID 33961781]; SLCO4A1 (BIND) [PMID 15616580]; SMAD1 (BIND) [PMID 15761153]; SMC6 (IntAct/BioGRID) [PMID 26496610]; SMURF1 (BIND) [PMID 15761153]; SNRNP200 (BioGRID) [PMID 22863883]; SNRPF (BIND) [PMID 15616580]; SOAT2 (BIND) [PMID 15616580].
ELP3 interacts with SP1 (BIND) [PMID 15616580]; SPAG4 (BIND) [PMID 15616580]; SRC (BIND) [PMID 15616580]; SSR3 (BIND) [PMID 15616580]; TADA3 (BIND) [PMID 15616580]; TBX3 (BIND) [PMID 15616580]; TGFBR2 (BIND) [PMID 15616580]; TGM3 (BIND) [PMID 15616580]; TM4SF4 (BIND) [PMID 15616580]; TOPBP1 (BIND) [PMID 15616580]; TRAK1 (BioGRID) [PMID 33961781]; TREX1 (BIND) [PMID 15616580]; TRIM67 (BioGRID) [PMID 36215168]; TRMT6 (BIND) [PMID 15616580]; UQCC1 (BIND) [PMID 15616580]; VHL (BIND) [PMID 15616580]; VIRMA (BioGRID) [PMID 29507755]; VPS33A (BioGRID) [PMID 29778605]; WDR36 (BioGRID) [PMID 26344197]; WNK1 (BIND) [PMID 15616580]; WRNIP1 (BioGRID) [PMID 22863883]; ZFYVE16 (BioGRID) [PMID 33961781]; ZNRD2 (IntAct/BioGRID) [PMID 28514442, 33961781]; ZRANB1 (BioGRID) [PMID 35944360].
ELP3 is in a complex with ELP1 (IntAct/CORUM) [PMID 11714725, 14681455, 17320508, 22854966]; ELP2 (IntAct/CORUM) [PMID 11714725, 14681455, 17320508, 22854966]; ELP4 (IntAct/CORUM) [PMID 11714725, 14681455, 17320508, 22854966]; ELP5 (IntAct/CORUM) [PMID 14681455, 17320508, 22854966]; ELP6 (IntAct/CORUM) [PMID 14681455, 17320508, 22854966].